MP_INCREASED_PRE_B_CELL_NUMBER
Mus musculus, MSigDB 2026.2.Mm, Mammalian Phenotype Ontology

greater number of progenitor cells that form the B cell component of the immune system

Exact source: MP:0003132

Members (28):
Bcl2, Blnk, Bmf, Card11, Cd69, Cd72, Cd79a, Cdh17, Esr2, Fes, Fshr, Igkc, Ikzf1, Ikzf3, Il2, Mtss1, Nfkbia, Nudcd3, Plcg2, Pnp, Ptpn2, Sh2b3, Sh3bp2, Siglecg, Son,
Ssbp2, St6galnac2, Vpreb1a
